Disease: congenital myopathy 14
Species: Caenorhabditis elegans
Database: Alliance of Genome Resources disease annotations
Description: A congenital myopathy that is characterized by onset of severe muscle weakness apparent at birth and sometimes in utero and that has material basis in homozygous mutation in the MYL1 gene on chromosome 2q32. Affected infants have difficulty breathing independently and usually require mechanical ventilation for variable lengths of time.
Identifier: DOID:0081346
Synonyms: CMYO14; CMYP14; Congenital Myopathy with Fast-Twitch (Type ii) Fiber Atrophy; congenital myopathy with reduced type 2 muscle fibers; MYL1-RELATED CONDITION; MYOFTA
Parent terms: is a autosomal recessive disease; is a congenital myopathy; is a atrophic muscular disease
Evidence codes: IEA electronic annotation

Associated genes (3):
- mlc-3 (EF-hand domain-containing protein;Myosin, essential light chain): implicated via orthology, IEA based on MYL1 (Hsa)
- mlc-5 (Myosin-2 essential light chain): implicated via orthology, IEA based on MYL1 (Hsa)
- mlc-7 (EF-hand domain-containing protein): implicated via orthology, IEA based on MYL1 (Hsa)
